# TRIMETHOPRIM

Organism: Homo sapiens
Source: Probes & Drugs

Targets (16):
- CYP3A4 (cytochrome P450 family 3 subfamily A member 4): biochemical pActivity 4.9
- CHRM1 (cholinergic receptor muscarinic 1): biochemical pActivity 4.85
- DHFRI: biochemical pActivity 6.3
- DFR1: biochemical pActivity 4.46
- BLM (BLM RecQ like helicase): biochemical pActivity 8.49
- LMJF06.0860/LMJF_06_0860: biochemical pActivity 5.8
- DHFR (dihydrofolate reductase): modulator; biochemical pActivity 5.93; cellular pActivity 4.61
- HSD17B10 (hydroxysteroid 17-beta dehydrogenase 10): biochemical pActivity 8.2
- SLC22A1 (solute carrier family 22 member 1): cellular pActivity 4.27
- LEF: biochemical pActivity 4.9
- DFRA: biochemical pActivity 4.86; cellular pActivity 4.15
- TSHR (thyroid stimulating hormone receptor): biochemical pActivity 5.3
- NFKB1 (nuclear factor kappa B subunit 1): biochemical pActivity 6.6
- MEN1 (menin 1): biochemical pActivity 4.45
- KMT2A (lysine methyltransferase 2A): biochemical pActivity 4.45
- FOLA: biochemical pActivity 6.81; cellular pActivity 7.22
